# photoreceptor activity

Organism: Arabidopsis thaliana
Source: Gene Ontology annotations
Aspect: molecular function
Evidence codes: IEA electronic annotation

The function of absorbing and responding to incidental electromagnetic radiation, particularly visible light. The response may involve a change in conformation.

Genes annotated directly: enables, IEA (5):
PHYE PHYC PHYA PHYD PHYB

Further genes annotated to more specific terms (8):
- AT3G06630 (protein kinase family protein)
- CRY1 (cryptochrome 1)
- CRY2 (cryptochrome 2)
- FKF1 (flavin-binding, kelch repeat, f box 1)
- LKP2 (LOV KELCH protein 2)
- PHOT1 (phototropin 1)
- PHOT2 (phototropin 2)
- ZTL (Galactose oxidase/kelch repeat superfamily protein)

Identifier: GO:0009881
Parent terms: is a signaling receptor activity
Child terms with annotated genes: blue light photoreceptor activity (8); red or far-red light photoreceptor activity (5)
